Sylvilagus idahoensis: curated Gene Ontology annotations
Source: UniProt-GOA
Evidence codes: ISS sequence or structural similarity

mitochondrial inner membrane (cellular component, GO:0005743)
- MT-CYB (Cytochrome b): located in, ISS
